Organism: Homo sapiens
Source: Enrichr library ARCHS4 TFs Coexp
Set type: genes whose expression correlates most with the named gene across public RNA-seq samples
Resource: http://amp.pharm.mssm.edu/archs4

Genes (299):
ZNF644, SIAH3, SEMA5B, TPSG1, ZNF677, RBM18, LINS1, SSX1, RBBP4, MMP16, ABI2, PSMB5, RP11-288C17.1, GINS1, CSE1L, VRK1, EIF4A1P10, MAT2A, TATDN2P1, PANK1, ZNF732, CT45A10, RP11-58A17.2, JADE3, CLHC1,
SOD1P3, IGDCC4, PFKFB4, TAF11, SDHCP3, CT55, RP11-453E17.3, ALDH7A1, RPL21P54, EBP, AQP4, RP4-800G7.3, PON2, CIP2A, OCLM, DPH5, MESD, YAE1, TUBB, TMPOP2, WDHD1, PAICS, PSMB2, BTF3L4, LIN52,
ELP4, RFC4, MBD4, TPTEP1, ANKRD10, PIGF, EXOSC9, CHD9, RP11-606M12.1, COA1, ZNF738, BCAT1, AF186192.5, YWHAQ, ACOT4, TTK, CNTNAP2, CSTPP1, ZNF708, MSH2, NUTF2, ACOT8, SLC1A3, MINDY2, LCTL,
AMER2, DSCR4, HAT1, RP11-723O4.3, TPI1, ITGB8, PAK5, SAGE1, ACTG1P1, ARMCX2, DCX, ARG2, ARMCX7P, SEC23B, RP11-51F16.8, HACD3, GS1-600G8.4, BFAR, UBE2T, ADD2, OIP5, PSMB1, MTA3, DNAJA1P2, ERBB4,
MRPS17, ACAT2, DGKI, ZNF253, SRGAP1, RO60, TMEM74, WNK3, LOC440461, CCDC160, ATAD5, DYNAP, FADS1, OR1J1, EEF1A1P30, ZNF681, SLC39A10, HBS1L, CBX5, DCAF13, CCDC14, MAF, TUBG1, OR6E1P, MRPL35P3,
RAN, RBL1, ZNF962P, SRP9, THRAP3, RAE1, CENPI, ZC2HC1A, RP11-93K22.1, BMS1P10, SANBR, CHEK1, ZIC2, TERF1, RP11-834C11.7, HEPN1, RP11-744K17.8, NLGN4X, TOE1, WDR12, HSPA14, ABCB10P4, GJC3, RP4-809F18.1, SET,
KMT2E, ANKRD18B, CENPH, RP11-460E7.8, VN1R2, RPL3P11, TSPAN6, FNBP1L, BAG4, ZNF879, TOMM5, LRRC40, LUC7L3, CTSLP8, VSIG10, PSAT1, NLRP3P1, MARK1, CXADR, RNASEH1P1, PLRG1, PLEKHG7, NMU, CRIPTO, RP11-111M22.2,
ADAMTS14, CDC45, HNRNPA1P17, ZNF791, MAGEA2, DACT1, ARSB, AKR1B1P1, ZNF460, TMEM231, C18orf54, PARP2, TUFMP1, NBEA, ZNF595, ZNF649, ZNF714, RP11-157D18.2, SBNO1, SMU1, MEIOB, UBLCP1, RP11-34E5.4, JAKMIP2, TIMM21,
RCHY1, PNPT1P1, CCT8, LRIF1, NCAPG2, NIF3L1, RP11-795A2.2, RP11-82O19.2, SCN11A, C10orf88, EIF3J, HNRNPDLP2, AC007326.1, LDHB, LARP4P, ABRAXAS2, AIG1, RP11-309L24.6, ENPP7P12, FREY1, BCLAF1, RPL7L1P9, RIT2, MCPH1, PSMA3,
MTX2, CDC23, HNRNPR, COX6CP13, RP11-172F4.2, PXYLP1, MORF4L1, SUGT1P3, SKP1, CYCSP10, FOXG1, GUCY2EP, THAP9, MYF5, PMS2CL, IQCK, KLHL7, AASS, BARD1, REDIC1, CATSPERE, DEFB109D, MUC20P1, PDZD9, RP11-445J14.1,
ARL13A, METTL21C, PAGE1, ERI2, OSBPL9P4, INSL4, ZNF74, MSH6, PNISR, TET1, ZGRF1, ZNF814, PRAME, ANAPC13, COX20P2, RPS3AP35, ZNF355P, FDPS, SALL4, VN1R84P, RP11-1109M24.7, PBX1, XRCC6P4, FLAD1, UBE3A,
CENPK, ABCE1, XKR3, KARS1P1, LRRC74BNL, NR6A1, AC006987.6, ZNF782, C5orf34, ORC1, H2AZ1, FAHD2B, EEA1, RBM48P1, HMGB1P14, KDM5B, CTCFL, RAB41, CLNS1A, RP11-792A8.3, ADH5, PAK1IP1, OR4F3, PPIG

Gene set: ZNF311 human tf ARCHS4 coexpression
